Set: layer 1 of ERCx
Species: Mus musculus (genes given as human orthologs)
Database: Harmonizome dataset Allen Brain Atlas Adult Mouse Brain Tissue Gene Expression Profiles
Set type: tissue
Association: gene-tissue associations by differential expression of gene across tissues
Measurement: gene expression by in situ hybridization

High expression (1224):
MDH1, TPD52, GOT2, COPZ2, TCEAL6, MYOCD, MAP2K4, PDE4A, IGFBPL1, GTF3C1, PIM2, LLGL2, LIMA1, PSMD2, PTPN23, NR4A2, SBF1, GJB2, FBXL5, H2AC25, TBC1D10B, MYL6, TMEM38A, SEC16A, DRP2,
HOOK2, KCNN4, MUCL3, CEP250, SUPT5H, PRPF6, RSPO2, CBX3, DSTYK, PQBP1, TMEM245, FBH1, BARX2, DNAJC28, KDELR1, UTP14A, DR1, GORASP1, PTPN14, TOR1AIP1, PPP4R3B, CENPB, ZWILCH, ARFGAP3, TOB1,
KPNB1, MCRIP2, TRPC5, UIMC1, ATP5IF1, DHX36, PCDHA12, CREB3, CDH10, PPP1R1A, DIS3L2, RARG, ZNF652, RBFOX2, AP3M1, TPM3, TGFB3, DNASE2B, AFDN, DPM2, TIMM8B, SCN4A, MVP, NICN1, TM9SF3,
PSMD3, FLRT3, TAF9, EPHA3, MDFIC, BNIP3L, PRSS22, ASGR1, HHIPL2, CNBD2, NCOA2, ZNF236, METRNL, DNAJB12, CHP1, GSK3B, CD2BP2, ARID4B, MRTO4, ARFIP2, CD44, FBXW2, POU2AF3, RNF10, PHF10,
MAFF, HERC2, GRM2, RUSC2, XPO7, IDH3A, ZMAT2, SP7, PPP2R1A, MED30, GMIP, EIF2B1, PBX2, NUDT2, SBDS, ANAPC16, BMAL1, SHMT1, ALDH1L2, MRPL36, SIGLEC9, RUBCN, DPF2, SLC35A1, LRFN5,
MOB1A, SNX12, SRGAP3, EMC4, CIMAP1D, GPR61, HSD17B10, SPRY1, CCDC68, FTSJ3, GTF2H4, NME4, PCNX4, IL2RB, RIOX2, ABCA8, GSTM2, PAICS, PTRH2, ZNF239, BOP1, NEDD8, SSNA1, EIF2AK4, FBRS,
STAMBP, PDK1, SLC71A2, FIMP1, PREP, SLC26A2, AMBN, APEX1, GON4L, SRP14, AGBL4, USP15, RRP12, HMCES, PSMD11, MED24, LHFPL1, CCDC146, CLCN2, NAA15, DARS2, ADCY3, FEM1A, LHX2, EMC2,
NT5M, AGTR1, PXMP2, FGD2, SFXN3, FDX1, IFT38, DCT, SELENOT, SKIC3, DSC3, FOSL1, C1orf116, PODNL1, SIRT3, C16orf96, MAN2A1, SLC52A2, MACO1, ERF, PHF14, PPP1R15B, MTFP1, XRCC1, ZNF512B,
RHOBTB2, DOHH, SLC25A11, STAG1, TMEM144, IL27, UCHL1, MRPL57, SIX1, MYH11, WDSUB1, MYBBP1A, SH3BP1, DAP3, ANGPT2, NDEL1, TUSC1, ANKRD10, KIF22, RSF1, TERF1, AKIRIN1, CEP170B, CCNY, MMP3,
DCC, SMARCA2, WDR18, IL16, MYCT1, ESRP1, NPM2, ANKEF1, NFKBID, PRR23A, SHOC2, SEC61B, PIK3AP1, OLFML3, CTBP1, RNF122, TMEFF1, PCDHGA12, TTC5, VTA1, POLR2C, CCDC22, ESS2, BMP4, EPS8L3,
PPP2CA, KCNJ9, ISY1-RAB43, GPN1, CENPT, RGS7BP, GIMAP4, NSF, RNF144A, GALNT18, GSTK1, SEL1L, SLC6A17, TVP23B, FKBP6, IRGC, ATG12, ANXA7, MTMR9, DNASE1L3, B4GALNT3, SLC25A44, DHX37, PRCP, EPHA6,
OMG, DIABLO, TMEM177, ABHD6, SOX6, TAFA2, USP20, PRRC2B, TIMM17B, PIK3R5, PRNP, MICU2, ING4, BARHL2, MIXL1, PALM2AKAP2, TBC1D19, DENND1A, FOXD3, MAPK14, TOPORS, REPS2, MMADHC, PLXDC2, SPTLC1,
HSPBP1, RCSD1, FBXO45, YPEL1, LOC390937, ZBTB7A, MSL2, BIRC6, P4HB, PLCXD3, PTN, SLC38A7, C8orf34, PCLAF, DNAH5, DCAF7, DTD2, PIGA, STK40, QPCT, ST3GAL5, EEIG1, MAPRE1, AKAP11, A1CF,
NGRN, NLGN2, SLAMF6, LETM2, SLC6A7, CPT1C, GNAI1, PCM1, CLIP2, ADCY8, EGFL7, MUS81, ZNF648, COA5, ANKK1, BKGD, RIMOC1, CNTNAP3, ING2, DDX42, CLDN6, INTU, RHBDF1, CTDSP2, HACD1,
SPHK2, EDAR, PAX9, CHRD, HAUS2, GDF5, DNAJA3, IFNGR1, MPV17, OLIG2, DHX32, DES, THAP2, PATL1, PSPH, MRPS31, DOCK3, SEC22A, NOL11, FAM219B, STARD7, TENM4, TEX38, BCL2L11, FGF12,
MPP2, NTMT1, SF3A1, ZFTA, UBE2Q1, PHYHIP, SLC25A36, FYB2, FAM149B1, SPHKAP, HOXD1, CSTF3, TRPS1, EFL1, PLBD1, SAA1, FUCA2, CFAP52, THOC3, WDR12, TFIP11, E2F4, LAT, PCTP, ATG10,
CASP3, PTPDC1, SLC4A10, EIF3G, LYSMD4, TAS2R40, SNAPC1, WARS1, PCK2, IL1RAPL2, SLAMF1, TAS2R14, ZC3H12A, PRLHR, PRKAA2, PIGW, ARSA, ECD, DPPA2, VASH1, ZBTB17, NTSR1, ZBTB18, PCDHB14, ATP5F1A,
LTF, FCMR, RCVRN, RP2, TRIM3, VAMP8, MBTPS2, CAVIN2, MSTN, SPNS2, DMWD, PRKCZ, ZNF319, MYH14, CEMIP, ABHD16A, SLC35A4, CPPED1, PDE11A, OTOL1, CDCA2, GDF9, TRIM56, ARHGEF9, GATB,
KRT23, HTR1A, FSD2, SHTN1, EXPH5, HNRNPUL2, BLTP3B, INTS7, CCDC148, ENOPH1, CBLN3, MGST3, ENTR1, ARNT2, ETS1, MPG, CLINT1, PSMD4, POC1A, MRPS33, CD300LF, L3MBTL1, MDP1, CCNB3, CEACAM1,
TMEM255B, HINT3, XRCC6, MICAL1, HSD3B1, NUDT21, BNIP1, G6PC3, PPM1L, GCC2, CNIH4, ZBTB10, AZGP1, IL2RG, ZSWIM8, INPP5B, TP53I11, CBR1, TCF4, H2BC10, MYOG, LARP1, USP13, NOL10, ZNF280B,
NACC1, KANSL1L, ANKZF1, PRKAG2, SSTR1, CAMK2D, RASAL1, NFATC4, SPPL3, LIM2, ZNF771, LMNB2, PTAFR, C15orf61, PTPRN2, MTCL3, ADGRB1, CDH2, JUNB, CHURC1, SLC31A2, EPHA5, MRPL55, CNOT3, SOCS2,
FBXL6, CREM, FCHO2, SH3BP4, NCKAP1, ZAR1, RPUSD1, PCDHB5, NCAN, UBE2L6, ATAD1, PXN, SLC2A4, MMS19, TMEM247, CDC16, C1orf74, PDE6D, RGS3, HPS4, FAM90A1, CUX2, DOCK9, SSC5D, HTR4,
SAMD4B, CENPH, MRPL27, ITGA2B, SLC25A32, GALM, CDH20, USP10, UGT1A3, SYCE1, OSBPL10, SLC7A13, SIX3, PCBD2, VPS26A, FAM227B, KIF27, ANKRD26, API5, TPST2, SATB1, CBY3, CRK, SKIC2, PODN,
PGM2L1, SGTB, ZDHHC5, LNX2, UGP2, MESP2, C11orf58, SGIP1, PRDM10, NLN, FAM135B, SLC16A12, PIAS4, CCDC59, TMEM174, STN1, CD53, COPE, PIK3R6, ATP5F1D, ODAPH, MRAS, KRI1, GFI1, TMEM98,
KLF5, SLC12A7, FSHB, DYM, LMBRD1, ZC3H18, BDKRB1, ADAMTS12, NUAK1, MTA3, SUGCT, TCERG1, NAA50, MAPK7, TPPP, C11orf86, NCAM2, CETN3, LAP3, BCDIN3D, CFAP119, UBXN11, JAG2, ADGRA3, ZFP92,
AUP1, MPDU1, CMBL, GRM3, USP7, ETFDH, NYAP1, AZI2, PTPRG, TRUB2, LPAR2, GLB1L2, NFKBIZ, PRPF38A, ARSB, IZUMO1R, PTGIS, CDK5RAP3, NUDT9, SEPHS2, P2RY6, C12orf42, VPS41, ADGRG2, UBE2M,
TARM1, RASSF2, SSBP1, OLA1, STAT6, GFY, MSC, RUNDC3B, PLCH1, FMO4, FAM120B, PHF23, FCER2, RNF166, LEMD2, SOX12, MYBPC3, MARCHF4, FZD3, PADI6, EXOSC2, ASTL, CASP7, MAF1, SACK1D,
C12orf57, TMEM44, RARS2, CSTA, YJU2, ADPGK, TEX13A, SLC35D4, SLC3A2, CYB561, CASTOR1, TNFRSF1A, ARFGEF3, MDC1, MRPS21, EIF2B2, NXT2, GNPTAB, TRIR, TBCCD1, PCNX1, NEUROD6, REX1BD, SERPINA11, XXYLT1,
TMEM170A, GYPC, CRTAP, GEMIN8, OVOS2P, MRGPRX3, STRC, GRPR, ALG3, SLC25A16, ADRM1, AVPR2, NXNL1, POMK, NDUFB10, SP110, PRPF39, CFAP20, PI4KA, XCL1, ECHDC1, CLDN18, REXO2, NUCKS1, RXRB,
ATG16L1, SLC2A3, TIMM22, ABCA6, TRIM25, SPRYD4, ISLR, TRMT5, CALHM4, ATP6V1C1, GPBAR1, LHPP, NEIL3, TUT1, CORO1A, SLC44A3, SSH1, GFM2, TOMM34, ERCC4, SLC51B, FAM53C, OTUB2, G6PC2, RGS18,
WDR74, GOLM2, ATG4C, METTL9, PPP1R3B, ZC3H11A, FBXO41, SIK2, SIGLEC10, SYBU, XRCC2, HOXC13, DCAF12L2, ANKRD46, OLFML2B, IBTK, SLC24A3, ORMDL3, TRAM2, PAK2, ARID5A, RAB4B, DSN1, CBFA2T2, XKR8,
KRT82, CACNA1E, CHMP1A, LASP1, SLC17A4, HORMAD2, UBIAD1, ARGLU1, MDGA1, ASF1B, ERCC1, AMMECR1L, UBA2, CELF4, NAGA, GALNT11, FN1, EIF2AK3, BACH2, CASS4, PPP1R13B, MRPL49, XPOT, ALAS1, FABP6,
DHDH, SNRNP27, NPPC, AKR1D1, FERMT1, PDIA3, FGL1, DUSP4, RNF181, GCK, SMAGP, CALML5, SUSD2, LUZP2, PCDHB16, PFKFB1, CYRIB, HSPA14, NUB1, DIP2A, MCPH1, DCBLD1, RAB7A, CNOT4, NTF3,
RTEL1, HES7, BRD9, DPM1, FNDC7, VAMP4, HAX1, PNPLA2, B3GALT4, ADCK2, OAZ3, CDX1, PAG1, SPATA2L, VSIG8, HAUS7, HACD4, FBXO2, RTP4, CNPY3, MED20, FAM167B, SLAMF9, LARGE1, CXCR1,
TIPE3, OSBP, ANO9, CCDC137, CLDN9, CLP1, ZC3H12B, DPEP3, RICTOR, APOM, KLHL30, KRABD3, R3HDM4, ZBTB26, REEP2, GUCA1B, XKR7, PYGB, PKIG, ZNF449, RNF144B, GPC6, TNPO3, SLC5A1, PARP3,
NOTUM, LUC7L3, TSPAN13, CD40LG, PDGFA, MAP4K1, DNAJB13, GLI3, HM13, MED29, TRPM8, RASAL3, TMEM154, UBL4B, DRC4, ZNF717, TBX3, CNGA2, TMTC3, NUDT3, GLIS1, SERPINB4, LOC81691, TBC1D25, AREL1,
CCNI, TICAM2, FOXG1, POLDIP2, VARS2, RAB43, EPPK1, GNPNAT1, ABHD16B, DGKK, PCDHGA11, OGA, MADD, PLSCR4, SPRR1A, RNF130, SLC9A4, MARK2, CNEP1R1, GOLGA1, PARD3B, ZNF697, HOXC5, TMA7, AMER3,
SHANK3, LACC1, STMN2, ACTC1, F9, CREB3L4, KPNA1, PYGO1, RBFA, FETUB, WIPF1, LILRB3, VPS33A, TYW3, SMPDL3B, TRIM24, ELK1, RAD54L, EVA1C, GAB3, FBXL21P, FAM178B, MLIP, VMAC, PPP4R2,
TMEM132A, SNX10, MYO9B, SH3PXD2B, LGR5, CLDN17, MAP2K1, EXOSC6, DIO3, CYP4A22, LRRC8B, EXTL3, HS6ST3, KIFC1, BRPF3, FKBP14, TWSG1, MKLN1, SPINT1, NAA20, EML6, SH3BP5, ROBO2, PNLIPRP1, MTMR6,
TIMM44, CKAP2, SOX18, KIF3A, PLA2G4B, RHEBL1, SAR1A, PTH2R, MAP3K4, SLC17A5, SLC27A5, PTGIR, CHRNB2, ZDHHC7, PKM, THBS1, CYBA, FGF6, RBM20, FAM135A, SCRN1, PYCR1, TRIM29, GPR45, RIPOR2,
SLC34A3, PSMG3, FBXO9, NOAZFP, F3, TMED9, ZDHHC13, WASHC3, GDF10, CD40, ALS2, CNRIP1, CPE, GPR132, RXFP1, KANSL1, OCLN, CLN6, TMC6, MAMDC2, DDX51, BYSL, MS4A13, FOXB1, NEIL1,
GABRA5, TM4SF5, RTN4R, MYH3, UGT2B10, LRRC2, SH3BP2, SMARCC2, SNRK, RHBDL3, TRAPPC6B, UBAC1, LARS1, ATP13A3, CCR1, PNISR, MREG, PDE4B, AP3B1, YBX3, RELN, SCN1B, RPL3L, DHRS7, CGNL1,
INPP5E, DBP, RNF40, CLDN1, BFAR, MEA1, RNF138, PCGF1, WFDC1, GLP2R, C1QTNF9B, TEDC2, TMEM218, PLPP6, CAND1, APEX2, METAP2, TEK, SLC4A1, EDF1, KRT79, TMOD4, LMX1B, SFRP1, ANKRD44,
CCDC73, SERTM1, ECSCR, CENATAC, EPC1, UCMA, SYNGR3, THAP1, CEP192, C2orf42, GSTM5, CSRNP2, SLC35C1, AKT2, SSU72, TJP2, FGF9, YIPF5, CCDC182, TAX1BP3, LNPK, BTAF1, RIMS1, LANCL1, PELP1,
ARHGAP26, BIN1, BID, RAB39A, GMPR2, FHIP1B, PLEKHA4, CDC25B, PTDSS2, TBC1D24, CASP4, CCDC9, ICA1, MKRN1, KIF23, MORC2, FERD3L, USP1, BIN3, PEX11A, VMA22, PDZD11, NOP56, NFIX, RNF25,
JAML, UTP4, ATP6V0D2, BDKRB2, DDX60, EXT2, COMMD10, F10, IP6K3, CLYBL, FLVCR1, TMEM121B, NEURL4, FAM81A, CCN3, S100A9, TEAD2, SMTN, IFNGR2, SYT1, LPP, TWF2, RAD51AP1, RFC1, FXYD5,
EPS15, MRPS11, DOK5, PRKAG3, HSH2D, SEMA3C, ANAPC13, FANCG, RNF207, LIX1, NFU1, CEP72, OSGIN2, TRARG1, ZC3H8, LZTS1, CERCAM, DRC5, DCN, SERPINA5, BPTF, CHCHD6, SLC46A3, ZNF598, PPM1D,
PRKD2, ASB5, LRRC52, DND1, ERO1B, GNAO1, AASDH, RBP1, MIGA1, EFHB, SLC8A1, RAB27A, NANS, H1-0, C17orf58, PPP1R14D, TXLNB, TCAP, SYT13, KIAA0753, STX11, WSCD2, LAT2, DTNB, CLCA1,
RPL7L1, COG3, ADAMTS15, BCL6, CRACR2B, SWI5, MYOD1, KCTD14, SPMIP3, LAMB2, PDCD10, NLE1, BSPRY, C1orf115, FOXF2, SCYL1, CCDC169, GABPB2, TIMD4, RAB10, PASK, PGAM5, TPX2, TAF7L

Low expression (384):
UBXN2A, SLC35F2, SAT1, FAR1, LIMS2, ATRAID, GOLGB1, RCAN2, CDKN3, TCP11X2, PKNOX1, BCL2L1, ASB1, ATP5PB, PCGF6, PFDN5, CACNA1C, UPK3BL1, KCTD10, KANK1, CAPZB, GADD45B, TSR2, ASH1L, ZNF3,
ZC3H6, NOVA1, POLD1, GMNN, ARHGEF1, FIGN, ALMS1, ATG2B, ARRDC5, HUWE1, MMGT1, H3C8, DYNC1H1, CLCF1, LENG9, CPSF1, CLEC4M, SPATA33, DBNDD2, NOL12, BEGAIN, LIN7C, SLC1A7, FGF8, ANAPC5,
FRYL, SRR, MAP7, MAPT, MYO1D, GRIP2, CLEC10A, FCAMR, CACUL1, MAP6D1, MSANTD3, SAR1B, ITPK1, ARL6IP1, DDX19B, NAV1, ARHGAP21, OSBPL9, OTP, PFN3, DYNLT2B, BUB1B, JAK3, TRNT1, RTRAF,
GGA2, CAP1, PAIP2, RHOB, RPL13A, FAM169A, SCG2, LYPD5, AFAP1L1, RECQL5, LPIN1, PARVB, TJAP1, ZNF276, RASSF8, PNMA8B, NPAS4, RSPH4A, ACTR1A, BCAS3, POP7, LCOR, SRP72, NEFL, IL1B,
SLC43A3, PHB2, COL15A1, GRK5, ZYG11A, TPMT, RPL14, SLC30A9, HOXB4, SARS1, BCL2, CHMP4C, MAPRE3, ITGB1, UTS2, ACTR10, PLOD1, OSER1, PLIN4, MBNL1, ARL1, RGS7, EDNRA, RAB11A, BICRA,
GSX1, NXF1, TOP2A, DYNC2H1, GTF3C6, FOXD4, TOMM20, H2BC4, PAPSS1, KANK3, RSAD1, PDCD6IP, ZMYM3, CHMP2A, MYOM2, PROM1, RPL24, NINJ2, STX2, MBTD1, STX12, RTL8C, KIZ, ARID5B, GPAT3,
OSBPL5, DDC, CELSR3, AKAP7, ZNF23, CAB39, OR5AR1, RPL8, CD82, RND2, INKA1, HIRIP3, RPL7A, SKP1, SEPTIN4, DCP1B, TRAK1, FAM3B, FHIP2A, KAZN, DNAH1, KAT7, SV2A, PSEN1, LRP1B,
SIGLEC8, DNMT3A, TRMU, MST1, MKRN2OS, UBA3, UBE2Z, ADAMTS10, RPL6, TMEM243, PCDHA9, CTRL, MSANTD4, TRPM7, SLC39A13, MRPL1, TAFA4, GADD45GIP1, KLF15, TTC39A, C11orf65, AVIL, DRAXIN, GLYAT, CYTH1,
MOGS, HSPH1, ZNF385A, KLC1, RNMT, MIDEAS, MBNL2, MRPL20, FRMPD4, HADHA, GLYR1, ATG16L2, PRIM1, LINGO4, EFHC2, TTC27, RUFY2, ZNF205, RIT2, KMT5A, MPC1, REG1B, COL11A1, PER3, LRRC24,
GALE, SNX14, TPD52L2, CALCRL, RNF133, PRSS21, OR13G1, ZMYM5, PHF2, PBK, CEP164, CFAP263, RAP2C, PHACTR3, TM4SF1, B3GNT1, NCOA7, GNB3, VMP1, SLC15A4, PLCD4, C1orf216, NFAT5, GML, TM7SF3,
FKBP10, SLC35A3, BMF, FAM114A2, MMEL1, SNRNP48, TAF15, CRTC3, KIDINS220, PIK3CG, UBAP2, FST, SUB1, PRC1, SLC5A8, ETNK1, ARL3, TPRG1L, C14orf119, EPRS1, ATXN2, IMP3, NDUFA2, PYGL, PSMB11,
DENND2B, LOC100132146, ERMP1, LRP3, RPS17, MYO15A, SPESP1, ID1, UGT3A1, COX4I1, MYBL1, FXYD4, AMIGO1, ZBTB1, RUNDC1, IL40, CDH5, NDUFAF8, RPL37A, MYL12B, METTL27, ACSL5, SHANK2, SYTL5, DCSTAMP,
GLP1R, ZSCAN12, CLASP2, TM2D2, SLC27A4, ORMDL1, TEX46, SEMA5A, SARNP, HSPA5, MLST8, VPS37A, NUDT11, RNF103, BMERB1, ITGAV, NAA25, UBTF, C5orf15, FLT1, KCNH5, SYPL1, RACK1, COPS7A, PNN,
ARL10, DDR1, SRSF1, CSTPP1, NENF, CAMTA1, SCRIB, SF3B2, PIGL, CEP20, VWF, MNS1, TXN, ENPP4, SNAPIN, MED4, CFAP36, TMPRSS7, RPS10, CYS1, TEDDM1, IST1, MAB21L4, ARMC6, ADGRE5,
SERINC5, RPL5, EOGT, MRPS15, FAM110C, SUFU, SLC30A5, NPHS1, ITGA9, NRG3, DIAPH3, IGSF5, UCK2, FAM209B, BANF1, IL36B, PRRC2C, RNF126, KLHL29, FOXJ1, BCORL1, NDRG4, ANAPC2, RRM2B, SLC4A3,
SMG7, ODAD1, EIF4A1, ABHD4, MAGEE1, CUL4A, DTD1, SNX3, HDAC6
